# P04372 5 Hydroxytryptamine degredation

Organism: Homo sapiens
Source: miEAA, miRWalk Pathways mature

microRNAs (30):
hsa-miR-100-5p hsa-miR-10a-5p hsa-miR-27a-3p hsa-miR-155-5p hsa-miR-92a-3p hsa-let-7f-5p hsa-miR-9-5p hsa-miR-16-5p hsa-miR-215-5p hsa-miR-328-3p hsa-miR-128-3p hsa-miR-7-5p hsa-miR-130b-5p hsa-miR-34a-5p hsa-miR-615-3p hsa-miR-1247-5p hsa-miR-145-5p hsa-miR-497-5p hsa-miR-186-5p hsa-miR-192-5p hsa-miR-1-3p hsa-miR-124-3p hsa-let-7b-5p hsa-miR-22-3p hsa-miR-1226-3p
hsa-miR-193b-3p hsa-let-7a-5p hsa-miR-335-5p hsa-miR-99b-5p hsa-miR-148b-3p
